[isocitrate dehydrogenase (NADP+)] kinase activity
Escherichia coli K-12, Gene Ontology annotations

Catalysis of the reaction: ATP + L-seryl-[isocitrate dehydrogenase] = ADP + H+ + O-phospho-L-seryl-[isocitrate dehydrogenase].

Identifier: GO:0008772
Parent terms: is a protein serine kinase activity
Aspect: molecular function
Evidence codes: IBA biological aspect of ancestor; IDA direct assay; IEA electronic annotation

Genes annotated directly (1):
- aceK (isocitrate dehydrogenase kinase/phosphatase): enables, IDA PMID:6292732; IEA; IBA
